PA28gamma-20S proteasome
Homo sapiens, Harmonizome dataset CORUM Protein Complexes

Link: http://mips.helmholtz-muenchen.de/genre/proj/corum/complexdetails.html?id=194
Set type: protein complex
Association: protein-protein complex associations from curated complexes
Measurement: association by literature curation

Genes (15):
PSMA1 PSMA2 PSMA3 PSMA4 PSMA5 PSMA6 PSMA7 PSMB1 PSMB2 PSMB3 PSMB4 PSMB5 PSMB6 PSMB7 PSME3
